Organism: Saccharomyces cerevisiae S288C
Source: Gene Ontology annotations
Aspect: molecular function
Evidence codes: IDA direct assay; IMP mutant phenotype

Genes annotated directly (1):
- HOS1: enables, IDA PMID:20797861; IMP PMID:20797861; IDA PMID:20832720; IMP PMID:20832720

Further genes annotated to more specific terms (13):
- HDA1
- HDA2 (Hda2p)
- HDA3 (Hda3p)
- HOS2
- HOS3
- HST1
- HST2
- HST3
- HST4
- RPD3
- RXT2 (Rxt2p)
- SDS3 (Sds3p)
- SIR2

GO term: protein lysine deacetylase activity
Catalysis of the reaction: Removal of an acetyl group from a lysine residue in a protein.
Identifier: GO:0033558
Synonyms: protein deacetylase activity
Parent terms: is a deacetylase activity; is a catalytic activity, acting on a protein
Child terms with annotated genes: histone deacetylase activity (14)
